Organism: Escherichia coli K-12
Source: Gene Ontology annotations
Aspect: biological process
Evidence codes: IMP mutant phenotype

Genes annotated directly (1):
- tmaR (PTS system regulator TmaR): acts upstream of or within, IMP PMID:33376208

GO term: regulation of protein localization to cell tip
Any process that modulates the frequency, rate or extent of protein localization to cell tip.
Identifier: GO:1903066
Synonyms: regulation of protein localisation to cell tip
Parent terms: is a regulation of protein localization
Regulates: regulates protein localization to cell tip
